Organism: Drosophila melanogaster
Source: Alliance of Genome Resources curated wild-type expression

Genes expressed here (4):
- prd (paired): (pupal stage P6, immunohistochemistry) PMID:22427829
- dve (defective proventriculus): (pupal stage P6, immunohistochemistry) PMID:22427829
- bnl (branchless): (wandering third instar larval stage, immunohistochemistry) PMID:21343364
- Abd-B (Abdominal B): (third instar larval stage, immunohistochemistry) PMID:22427829

Structure: presumptive male accessory gland
Region of the anterior lobe and ventral lateral region of the male genital disc that will develop into the male accessory gland.
Identifier: FBbt:00110680
Parent terms: is a anlage; part of male genital primordium (male)
